Gene list: maori
Species: Homo sapiens
Database: Harmonizome dataset GeneRIF Biological Term Annotations
Set type: biological term
Association: gene-biological term associations from literature-supported statements describing functions of genes
Measurement: association by literature curation

Genes (9):
- MC3R (melanocortin 3 receptor)
- PPARGC1A (PPARG coactivator 1 alpha)
- MICA (MHC class I polypeptide-related sequence A)
- SLC2A9 (solute carrier family 2 member 9)
- ABCG2 (ATP binding cassette subfamily G member 2 (JR blood group))
- CYP2A6 (cytochrome P450 family 2 subfamily A member 6)
- LRP2 (LDL receptor related protein 2)
- KIR3DL1 (killer cell immunoglobulin like receptor, three Ig domains and long cytoplasmic tail 1)
- HLA-B (major histocompatibility complex, class I, B)
